Set: POU3F1 human tf ARCHS4 coexpression
Species: Homo sapiens
Database: Enrichr library ARCHS4 TFs Coexp
Set type: genes whose expression correlates most with the named gene across public RNA-seq samples
Resource: http://amp.pharm.mssm.edu/archs4

Genes (299):
AC005752.10, AC008686.1, AC009413.2, AC067945.3, AC073310.4, AC091492.2, AC108925.1, ACVR2B, ADAMTS20, AGRP, AP000304.12, ARID3A, ARIH1, ARL3, ATP5MC2, ATP5MF, ATP5MJ, ATP5MK, AUTS2, BEX3, BMPR1B, BRD7P5, C15orf40, C1orf54, CADM4,
CCDC167, CCNI, CECR2, CEP43, CHCHD3, CKS2, CLEC19A, CNTN2, COG7, COMMD6, COX6B1, COX7A2, COX7C, COXFA4, CRABP1, CTD-2224J9.8, CUTA, DCAF13P2, DHH, DIXDC1, DLL3, DMBX1, DNMT3A, DPYSL4, DRAXIN,
EIF1B, EIF3LP3, ELAVL3, ELOB, ENTHD1, ENY2, EPHB2, ETFB, FAM107A, FAM124A, FAM229B, FCF1P1, FKBP3, FMO6P, FOXA2, FOXB1, FOXP1, FZD3, GDAP1L1, GFPT1, GFRA3, GLDCP1, GNG3, GPM6A, H3-3A,
H4C15, H4C3, HES1, HIC2, HMGN1P36, HMGN2P4, HNRNPA3P7, HS3ST1, HSD17B3, HTATSF1P1, IFNL3P1, IGDCC3, IGF2BP1, IGFBPL1, INA, INSM1, JADE1, JPT1, KCNJ2, KCNMB3P1, KCTD19, KHDRBS1, KLF2P2, KLHL35, KLLN,
KNOP1, KRT8P3, LCMT2, LIN28A, LMX1A, LRRN1, LUC7L2, MACC1, MANSC4, MAP3K13, MAP6, MARCHF6, MARCKSL1, MARCKSL1P2, MDK, MED28, MLLT3, MORC2, MRGBP, MRPS21, MSANTD3-TMEFF1, MYO10, MYT1, NABP1, NBDY,
NBEAL1, NBPF25P, NCBP3, NDUFA13, NDUFA2, NDUFA7, NDUFB4, NDUFS5, NDUFV3, NHLH1, NHLH2, NHP2P2, NIFKP4, NKAIN1, NKAIN4, NMB, NOVA1, NOVA2, NPM1P11, NSUN5P2, NTNG1, NUCLEOLINP1, OARD1, OLIG3, ONECUT3,
OR7E12P, OTX2, PAQR7, PBX3, PCDHA5, PCLAF, PFDN4, PHF21B, PIMREG, PLD5, PLEKHA3, POU3F2, PRTG, PTH2, PTMA, RAB12, RAC1P5, RBIS, RBP1, RBX1, RCN2, RCOR2, RGS16, RND2, ROBO3,
ROMO1, RP1-283E3.4, RP11-1094M14.7, RP11-144O23.22, RP11-196G11.1, RP11-229P13.2, RP11-292B8.2, RP11-296A18.5, RP11-331F4.1, RP11-346I3.2, RP11-358L22.2, RP11-365H23.1, RP11-369J21.13, RP11-392O18.2, RP11-434D12.1, RP11-617J18.1, RP11-694O4.1, RP11-744D14.1, RP4-613B23.5, RP4-775C13.1, RPAIN, RPL11, RPL12P2, RPL13A, RPL15,
RPL17, RPL17P19, RPL21, RPL22, RPL23A, RPL30, RPL34, RPL35A, RPL36, RPL36A, RPL37, RPL37A, RPL39, RPL41, RPL6, RPL6P2, RPL7, RPL9, RPLP1, RPLP2, RPS14, RPS15, RPS19, RPS20, RPS25,
RPS27, RPS27L, RPS28, RPS29, RPSAP21, SALL2, SCRT1, SEC63P1, SEM1, SERF1B, SHLD2P2, SINHCAF, SKIDA1, SMARCC1, SMIM26, SNRPB2, SNRPD1, SNRPD2, SNRPE, SNRPF, SNRPG, SNURF, SON, SOX2, SOX21,
SPECC1, SRP14, SRP54-AS1, STMN1, SUMO2, SUMO2P4, TAGLN3, TATDN1, TCF15, TCF7L1, TIMM8B, TMA7, TMEM256, TMEM258, TMSB15A, TMSB15B, TOMM7, TRAF4, TRHR, TRIM36, TRIM71, TRIML2, TRMT112, TTC28, TTPAL,
TUBB2B, TUBB3, U2AF1, UBE2D3P2, UBL5, UPF3AP1, UQCR10, UQCRB, UQCRH, VANGL2, VRTN, WBP11P1, WDFY2, WDR54, Z97634.3, ZBTB8A, ZC3H18, ZNF302, ZNF414, ZNF462, ZNF48, ZNF503, ZNF738, ZRANB3
